abnormal pulmonary valve flow
Mus musculus, Mouse Genome Informatics, Mammalian Phenotype annotations of single-gene genotypes

abnormality impeding normal blood flow or allowing blood to backflow through this valve into the right ventricle

Identifier: MP:0011931
Parent terms: is a abnormal cardiac valve flow

Genes whose perturbation gives this phenotype (1):
- Galnt1 (polypeptide N-acetylgalactosaminyltransferase 1): Galnt1<tm1.1Jxm>/Galnt1<tm1.1Jxm> PMID:25615642
